Organism: Homo sapiens
Source: Probes & Drugs

Targets (4):
- KIT (KIT proto-oncogene, receptor tyrosine kinase): biochemical pActivity 7.11
- LCK (LCK proto-oncogene, Src family tyrosine kinase): biochemical pActivity 5.72
- MAPK14 (mitogen-activated protein kinase 14): biochemical pActivity 6.0
- SRC (SRC proto-oncogene, non-receptor tyrosine kinase): biochemical pActivity 5.3

Compound: PD005094
